GO term: peptidase inhibitor activity
Species: Xenopus tropicalis
Database: Gene Ontology annotations
Description: Binds to and stops, prevents or reduces the activity of a peptidase, any enzyme that catalyzes the hydrolysis peptide bonds.
Identifier: GO:0030414
Parent terms: is a enzyme inhibitor activity; is a peptidase regulator activity
Child terms with annotated genes: endopeptidase inhibitor activity (128)
Aspect: molecular function
Evidence codes: IEA electronic annotation

Genes annotated directly: enables, IEA (27):
- umodl1 (uromodulin like 1)
- LOC116412416 (antileukoproteinase-like)
- LOC101734964 (WAP four-disulfide core domain protein 5)
- tinagl1 (tubulointerstitial nephritis antigen-like 1)
- LOC116408036 (WAP four-disulfide core domain protein 3-like)
- LOC116406726 (WAP four-disulfide core domain protein 2-like)
- LOC100486969 (waprin-Phi1)
- LOC116410827 (whey acidic protein-like)
- dsppl.2 (dentin sialophosphoprotein like gene 2)
- LOC116410829 (WAP four-disulfide core domain protein 12-like)
- LOC101730330 (WAP four-disulfide core domain protein 5-like)
- anos1 (anosmin 1)
- LOC105947880 (WAP four-disulfide core domain protein 12-like)
- LOC100489901 (WAP four-disulfide core domain protein 5)
- wfdc1 (WAP four-disulfide core domain 1)
- LOC116412236 (ribosome-binding protein 1-like)
- XB22169518 (WAP four-disulfide core domain protein 8-like, whey acidic protein-like)
- timp2 (TIMP metallopeptidase inhibitor 2)
- LOC100487369 (waprin-Phi1)
- wapl.2 (whey acidic protein like gene 2)
- tfpi2 (tissue factor pathway inhibitor 2)
- LOC116412468 (hornerin-like)
- LOC116408062 (WAP four-disulfide core domain protein 5-like)
- LOC116406892 (protein PELPK1-like)
- LOC116410828 (whey acidic protein-like)
- wfdc2 (WAP four-disulfide core domain 2)
- LOC101731845 (elafin)

Further genes annotated to more specific terms (125):
LOC100496190, ovos5c, serpinc1, serpind1, serpinb11, XB5728872, LOC108646250, spint2, a2ml3b.3, spint1, lxn, a2ml3a, LOC101732997, cst7, LOC100497762, LOC101734099, LOC101730404, serpina1, itih3, LOC105948230, cd109.3, LOC116406470, LOC100497914, serpini1, cstb,
serpinb6, itih5, LOC100498318, spink2, a2mb, LOC105945141, ovos5h, serpini2, ovos5e, agt, serpina3k, c5, LOC100170611, cd109.6, timp4, a2ml3b.2, a2ml3a.2, c4a, serpinh1, ovos5b, cd109.5, serpinb10, LOC100485348, itih2, csta,
cd109.2, LOC105947283, crim1, psmf1, a2ml1c, a2m, spock2, serpina3, ahsg, fetub, serpinb1, serpinf1, rundc3a, cpamd8, a2ml3b.5, ovos5f, timp1, serpina3m, LOC116406436, XB990108, col28a1, a2ml3b, ovos5a, ctsf, a2ml3a.5,
LOC116406712, LOC100492134, serpine3, LOC100038041, hrg, col6a3, a2ml3a.3, reck, kng1, serpina10, a2ml1f, ambp, LOC100488834, LOC116408737, csta.2, LOC100494615, csta.3, app, serpinf2, c3, LOC101732535, cst8, col7a1, ovos5d, ovos5j,
LOC100492966, LOC100490088, itih6, serpine2, aplp2, cast, a2ml3a.4, XB5905938, papln, LOC100491968, serpinb5, cst3, spock3, fetubl, timp3, naip, serpinb4, a2ml3b.4, rarres1, serpine1, LOC116412043, cd109, col6a5, LOC116410826, fetubl.4
